Organism: Xenopus laevis
Source: Gene Ontology annotations
Aspect: molecular function
Evidence codes: IEA electronic annotation

Genes annotated directly (2):
- galk2.L: enables, IEA
- galk1.L: enables, IEA

GO term: galactokinase activity
Catalysis of the reaction: D-galactose + ATP = alpha-D-galactose 1-phosphate + ADP + 2 H+.
Identifier: GO:0004335
Parent terms: is a phosphotransferase activity, alcohol group as acceptor; is a carbohydrate kinase activity
